# secretory IgA immunoglobulin complex

Organism: Macaca mulatta
Source: Gene Ontology annotations
Aspect: cellular component
Evidence codes: IEA electronic annotation

A polymeric IgA immunoglobulin complex that is complexed with one chain of secretory component (SC). Polymeric IgA is present in mucosal areas, having been transported via a transcytosis mechanism in mucosal epithelial cells relying on the polymeric Ig receptor, a portion of which then remains bound to the polymeric IgA as secretory component.

Genes annotated directly (2):
- JCHAIN (joining chain of multimeric IgA and IgM): part of, IEA
- PIGR (polymeric immunoglobulin receptor): part of, IEA

Further genes annotated to more specific terms (1):
- H9H2V9

Identifier: GO:0071751
Synonyms: secretory IgA antibody; sIgA antibody
Parent terms: is a polymeric IgA immunoglobulin complex
Child terms with annotated genes: secretory dimeric IgA immunoglobulin complex (2)
